IRF6 (interferon regulatory factor 6)
Homo sapiens, ChEA3 tissue library, prostate

Content: genes co-expressed with the factor in samples of this tissue

Co-expressed genes (300):
PERP, GNA15, GJB4, ADGRF4, TMBIM1, TMEM40, DSC3, KCTD11, DAPP1, TGFA, DUOXA1, TGM1, KRT17P2, MPZL2, LAMC2, LIMK2, EFNB1, NIPAL4, COL17A1, DUSP7, KRT17P1, NRG1, KLK10, SACK1B, ST6GALNAC2,
C1orf74, TP63, ANXA8, FLRT3, GSDMC, GJB3, A2ML1, LIMA1, SLC20A2, LDAF1, CDH3, ITGA6, ADM, DSG3, PKP2, DSP, GPR87, RNASE7, GALNT3, S100A2, ZBED2, ABI1, ITGB6, F11R, KLF5,
IER5, TRIM29, PTPRK, GJB2, ALS2CL, CLCA2, JUP, IVL, OVOL1, RHCG, KRT17, PTHLH, SERPINB13, NECTIN4, TINF2, FOXQ1, HES2, SERINC2, TNFAIP1, S100A14, SOX15, SERPINB5, B3GNT8, SFN, KRT6A,
LYPD3, FGF11, LRRC8A, IL20RB, FSTL3, ANXA8L1, PORCN, VGLL1, OXSR1, CLDN1, HLA-G, HTR7, NECTIN1, KRT19, SDC1, KRT6B, PREP, GALNT5, KRT17P3, DUSP10, SDCBP2, GM2A, TNS4, LAMB3, KRT23,
MMP28, SLC31A2, RIPK4, CSTA, PGLYRP3, F3, GJB5, RAPGEFL1, ZNF750, MAP3K9, HCAR2, MSMO1, IL1RN, GRHL1, STON2, DHRS9, HNRNPA1P33, ARL4C, CDKN1A, GRHL3, AMMECR1L, KRT16P6, RNF128, XDH, FERMT1,
AFAP1L2, ANGPTL4, TTC9, FAM110C, CPA4, CRYBG2, TMPRSS4, AKIRIN2, ATOSB, L1CAM, DTX4, ANXA1, IFNGR1, FGFBP1, CBLC, FUT3, ASS1, IGSF3, LPCAT2, HBEGF, KLF7, TMEM154, EPHA1, SERPINB12, HCAR3,
CLCA4, DRC11, EPGN, PGAP4, LPAR5, RAB25, PSTPIP2, SERPINB3, PPP2R5B, N4BP1, NTF4, SH3BP1, CD59, SNAI2, PRSS22, LAMA3, NR1D1, RNF145, PDLIM4, ARL4D, TRAF3IP2, DUOX1, CD82, SOWAHC, ADAM8,
AREG, KDM5B, PRSS8, GSTP1, RP11-314N13.10, TNK1, GLUL, KRT13, THSD1, TACSTD2, IFNGR2, CT62, PPP4R4, ELF1, APOL1, CD24, TMEM265, EFNB2, KRT16P5, PIK3IP1, HCG4B, IL1A, CAPNS2, KHSRPP1, FAS,
SLC2A9, PPL, TINAGL1, FOLR3, GPX2, SERPINB2, NCCRP1, ENTPD3, KRT17P6, PDLIM1, BTBD10, CALML3, IST1, TMEM43, SPINT1, RAET1L, ULBP2, C22orf23, DDR1, SMURF1, SERPINB1, MDFI, BNC1, PGF, KRT16,
DSE, PLCH2, MAP3K8, SPRR3, ARPC2, GCNT4, SCEL, B3GNT3, PI4K2A, EZR, PRDM1, MACC1, DEFB1, LAYN, MREG, KRT9, FEZ1, PTGFRN, PITPNM1, RP3-437C15.1, TMPRSS11F, TPBG, CARD11, B4GALNT3, CERS3,
EXOC6B, TIPARP, CYP27B1, PPP1R14C, B3GNT2, NET1, CDH1, RRAS2, FOXI2, ECM1, PLK2, CASP1, TFAP2A, FA2H, PADI1, RP11-96C23.12, ELF3, RTKN, COL4A6, ERMP1, MAST4, SLC2A1, MXD1, EPS8L1, EPHX3,
GRB7, IFNK, MMP10, FAT2, GADD45A, MARK1, VSNL1, SLFN5, ETHE1, SGPP2, S100A10, KRT16P3, RAB3GAP1, TNFAIP3, EDN1, EXT2, TGM5, LYLDT1, KRT4, MEAK7, TBC1D2, PLEK2, PLD2, MYZAP, SLC38A5
